Organism: Mus musculus
Source: miEAA, NPInter mature

microRNAs (13):
- mmu-miR-1197-3p
- mmu-miR-15a-5p
- mmu-miR-15b-5p
- mmu-miR-16-5p
- mmu-miR-1907
- mmu-miR-195a-5p
- mmu-miR-322-5p
- mmu-miR-329-3p
- mmu-miR-362-5p
- mmu-miR-497a-5p
- mmu-miR-6342
- mmu-miR-6353
- mmu-miR-6419

microRNA set: NONMMUG042606
